Regulator (lncRNA or gene): BACE1-AS (BACE1 antisense RNA)
Species: Homo sapiens
Database: LncTarD

Positively regulated targets (2):
- BACE1 (beta-secretase 1): Ovarian cancer, chemosensitivity(-);cell proliferation(-);cell invasion(-); Alzheimer's disease, ceRNA(miR-29,miR-107,miR-124,miR-761), amyloid plaque formation(+); Liver cancer; PMID 26783004, 30959172, 34926701
- CELF1 (CUGBP Elav-like family member 1): Hepatocellular carcinoma, ceRNA(miR-377-3p), cell invasion(+);cell metastasis(+); PMID 33667514
